Organism: Mus musculus
Source: CellMarker 2.0
Tissue: Artery
Condition: normal

Marker genes (5):
- Arg1 (arginase, liver): reported as Arg-1; experiment (PMID 29121663)
- Arginase-1: experiment (PMID 25389425)
- Mrc1 (mannose receptor, C type 1): reported as CD206; experiment (PMID 25389425, 25836044, 27323015, 29121663)
- Tgfb1 (transforming growth factor, beta 1): reported as TGFbeta1; experiment (PMID 29121663)
- Ym-1: experiment (PMID 25389425)

Cell type: M2 macrophage, Artery
Cell Ontology: CL:0000890
Papers: Classical and Alternative Activation and Metalloproteinase Expression Occurs in Foam Cell Macrophages in Male and Female ApoE Null Mice in the Absence of T and B Lymphocytes. Frontiers in immunology 2014 (PMID 25389425) | White matter injury and microglia/macrophage polarization are strongly linked with age-related long-term deficits in neurological function after stroke. Experimental neurology 2015 (PMID 25836044) | Protective effect of the polarity of macrophages regulated by IL-37 on atherosclerosis. Genetics and molecular research : GMR 2016 (PMID 27323015) | Apoptosis inhibitor of macrophage depletion decreased M1 macrophage accumulation and the incidence of cardiac rupture after myocardial infarction in mice. PloS one 2017 (PMID 29121663)
